# NKX2-2 (NK2 homeobox 2)

Organism: Homo sapiens
Source: ChEA3 tissue library, retina
Content: genes co-expressed with the factor in samples of this tissue

Co-expressed genes (300):
DUX4L9, DYNLT4, AL645922.1, CR753845.1, RP11-787P24.2, LOC440461, AL590763.5, UCN2, HCG4P7, AC010970.2, GREP1, MREGP1, AF001550.9, SSX8P, NR0B1, HMX2, ATP5PFP1, GALNT16, AMIGO2, AC114776.1, CH507-42P11.8, CPNE7, KRTAP9-2, RPS9P1, GS1-393G12.13,
CDC37P1, TBC1D3P3, CTB-60B18.10, BMP6P1, GDF6, SMCO2, RPS29P2, TMEM255B, CYCSP11, PIGFP3, NOS2P4, ANKRD1, RP11-232A1.2, NUTF2P4, MMP2, CATSPERQ, RP11-1109M24.13, HCG4B, ITGA5, FOSL1, RP11-703I16.3, CEP55, SEPTIN2P1, RAD1P1, CLIC4,
EIF4A1P12, ANKLE2, MMP14, PTGER4, RP13-77O11.11, ZFP64P1, FMNL3, PALM2AKAP2, CSPG4, PHLDA2, CCDC116, REEP4, ZNF703, RP11-536P16.5, DLG1, LA16C-306E5.1, RP11-444J21.2, DAZAP1, RP11-757F18.3, LRRC8E, STEAP1, GPR17, SPHK1, C12orf75, PLCB3,
DIAPH3, RP11-336N8.4, DND1, RP11-478C1.8, RP11-178L8.4, NEDD1, DPPA5P4, SCD, EIF5AP3, PVR, GBX2, UCN, WBP1LP2, KLF2, RP11-259G18.2, RP11-196G11.1, WNT5B, LMNB2, AC084290.2, CTTN, DNM1P24, RPS12P20, FOXA1, OR11G2, SDC1,
TNFRSF12A, NDOR1, GAS6, TWIST1, GINS4, RCC2P1, CTB-60B18.17, SAPCD2P1, BMAL2, ATP5MC1P4, FAP, CSK, RP11-1070B7.2, ACTG1P13, UHRF1, PIP4K2A, FAM220CP, DYSF, TPM4, PKMYT1, ERLIN1, RECQL, C9orf40, SPEG, KMT5A,
NMU, ADM5, RP11-263K19.8, CMTM1, RP11-58A17.3, GPR176, GOLGA8G, RRS1, HYI, HCG9P5, AC243687.1, ADCY3, NKX2-5, ULBP2, CSF2, RHEB, SLC26A6, VASP, TMEM165, CKLF-CMTM1, CFAP73, KCNH1, RP11-397E7.2, CAPN15, BUB1B,
PSMD4P1, MAFK, IRX3, UBE2S, VPS26A, RPL29P19, STBD1, RP1-159A19.3, CH507-42P11.2, IL11, RNF151, CAP1, CLDN9, RASD2, GREM1, FBXL6, ADGRL4, TLNRD1, TACC3, PRC1, ADRA1B, SWAP70, POLR3KP2, OR2T8, TRBV12-3,
SHCBP1, NIBAN2, RP11-179H18.8, ALYREF, MAFG, SLC26A4, RP11-201K10.3, NEXN, ACTR2, ARHGEF10, LIMS1, TRBV12-4, TPM3, SPINDOC, CDRT15, C17orf67, RP11-108F13.2, ITPKA, RP11-598D12.4, LRIG1, DMRT1, FLOT1, CBFB, DCBLD1, CENPW,
SHOX2, ARPC5L, MEGF6, PDLIM7, FOXC2, F13B, CDKN2A, DLC1, CITED2, PABIR2, ZWILCH, ARTN, RASA3, MYOF, CMKLR2, GLRX3, FLNA, PPP2R3B, PAWR, EIF4EBP2P3, PPM1F, CORO6, RP11-603B24.2, NKX3-2, KCTD5,
CD274, RP11-248C1.4, AL356806.3, RP11-5A19.5, TFDP1, KRTAP19-6, DPP9, CHTF18, DDX21, CTB-60B18.15, IKBKGP1, KRT81, DNAJC9, SYCP2, VCL, PBK, PLK3, AL772307.1, RPS2P55, INO80E, MEX3D, DMRT3, CLCF1, LAMP1, ISM1,
SAPCD2, SLC29A1, YY2, ZSWIM9, ABHD16B, CGB7, MT1E, ARPC2, STEAP3, CCN3, ANLN, TRAM2, CPOX, SMTN, YKT6, RGS3, MBNL1, AC002127.2, RP11-419M24.5, MLF2, EDEM1, CD151, HMGN1P26, MTFR2, SRF,
NOC3L, AVEN, KCNK7, IQGAP1, WWC3, ADAM9, RP11-578C11.2, TLN1, FADD, PRMT2IP, SNRPFP4, DTYMK, RHBDF1, NETO2, FOXM1, MSRB3, ARHGEF1, AC010878.3, KIF20B, RP11-195F19.29, NRGN, TELO2, RP11-58A11.2, CCM2, DHFRP1
